# regulation of mitochondrial membrane potential

Organism: Canis lupus familiaris
Source: Gene Ontology annotations
Aspect: biological process
Evidence codes: IBA biological aspect of ancestor; IEA electronic annotation

Any process that modulates the establishment or extent of the mitochondrial membrane potential, the electric potential existing across the mitochondrial membrane arising from charges in the membrane itself and from the charges present in the media on either side of the membrane.

Genes annotated directly (1):
- TUSC2 (tumor suppressor 2, mitochondrial calcium regulator): involved in, IBA; IEA

Genes annotated directly: involved in, IEA (10):
- BCL2 (BCL2 apoptosis regulator)
- BCO2 (beta-carotene oxygenase 2)
- CCN6 (cellular communication network factor 6)
- OPRD1 (opioid receptor delta 1)
- PID1 (phosphotyrosine interaction domain containing 1)
- PINK1 (PTEN induced kinase 1)
- PRELID1 (PRELI domain containing 1)
- PRKN (parkin RBR E3 ubiquitin protein ligase)
- SLC4A11 (solute carrier family 4 member 11)
- UCP2 (uncoupling protein 2)

Further genes annotated to more specific terms (11):
ATP5IF1, MLLT11, PIP5KL1, ALB, ABCD1, MYOC, IFI6, MFN1, LRRK2, VCP, MTLN

Identifier: GO:0051881
Parent terms: is a regulation of membrane potential
Child terms with annotated genes: negative regulation of mitochondrial membrane potential (2); positive regulation of mitochondrial membrane potential (3); mitochondrial depolarization (1); regulation of mitochondrial depolarization (6)
